Organism: Homo sapiens
Source: miEAA, miRTarBase mature

microRNAs (5):
hsa-let-7b-5p, hsa-miR-16-5p, hsa-miR-193b-3p, hsa-miR-26b-5p, hsa-miR-484

microRNA set: EMC6
